Organism: Homo sapiens
Source: Enrichr library IDG Drug Targets 2022
Set type: protein targets of a drug or compound
Resource: https://drugcentral.org/

Genes (35):
ADRA1A ADRA1B ADRA1D ADRA2A ADRA2B ADRA2C ADRB1 ADRB2 CHRM1 CHRM2 CHRM3 CHRM4 CHRM5 DRD1 DRD2 DRD3 DRD4 DRD5 HRH1 HRH2 HTR1A HTR1B HTR1D HTR1E HTR2A
HTR2B HTR2C HTR3A HTR5A HTR6 HTR7 KCNH2 SLC6A2 SLC6A3 SLC6A4

Gene list: Ziprasidone
